arthritis
Homo sapiens, Harmonizome dataset GWASdb SNP-Phenotype Associations

Arthritis (from Greek arthro-, joint + -itis, inflammation; plural: arthritides) is a form of joint disorder that involves inflammation of one or more joints. (Experimental Factor Ontology, EFO_0005856)

Link: http://jjwanglab.org/gwasdb/gwasdb2/gwasdb2/go_trait/HP:0001369
Set type: phenotype
Association: gene-phenotype associations by manual GWAS curation
Measurement: genetic association by data aggregation from genome-wide association and other genetic association studies

Genes (798):
IL33R, HLA-C, TSBP1, IL18RAP, IL18R1, SLC9A4, SLC9A2, TRAF3IP2, IL1R1, IL36R, BTNL2, SLC2A9, HLA-DRA, HCG23, TAP2, PRRC2A, TNXB, DENND1B, CFB, LPP, HLA-DQA2, HLA-DQB2, AGER, HLA-DQB1, NOTCH4,
PBX2, HSPA1L, MSH5, HLA-DQA1, LY6G5C, AIF1, ABCG2, PPT2, SLC44A4, LY6G6F, C2, BLTP1, ATF6B, ATP6V1G2-DDX39B, WHR1, TRIM10, TRIM26, EGFL8, TRIM40, BAG6, HLA-DOB, APOM, HLA-DPA1, RNF5, MICA,
EHMT2, GPSM3, SKIC2, PTPN2, ATXN2, NFKBIE, C6orf47, PPP1R11, CCR6, TRIM15, HLA-B, ARID5B, AGBL4, ATAT1, HCG18, HLA-DPB1, TRIM31, ETS1, AGPAT1, PRRT1, ZMIZ1, LOC100294145, TAGAP, VARS1, PSORS1C1,
CAMK2B, HLA-DOA, MUCL3, BRD2, HCG26, TRAF1, POLR1HASP, SPRED2, STAT4, LY6G6C, MUC22, NELFE, VARS2, GDF5, PUS10, VPS52, PSMB8, MAGI3, ANXA3, GPANK1, TRIM39, UQCC2, IP6K3, REL, UNC5C,
PTPRD, CCHCR1, ANKRD55, DOT1L, IL2RA, HLA-DMB, SH2B3, GALNT18, CD247, ATP6V1G2, RELN, ASIC2, TNPO3, PARD3B, CNTLN, RSBN1, MAGI2, TLL1, DHX16, GLT8D1, NLGN1, YDJC, BACH2, NFKBIL1, ALDH18A1,
BCL2L15, PSMB9, PDE2A, SYNGAP1, MMEL1, CCSER2, FHIT, BCAT1, PVT1, MCCD1, CSNK2B, DDX39B, WWOX, CLIC1, VWA7, SLC9A9, ZBTB22, ITPR3, COL11A2, SNHG32, NCK2, ICOSLG, VPS13B, CD40, HSD17B8,
LST1, AIRE, PPT1, GNL3, RTKN2, PTPN22, ICOS, PHTF1, CASTOR1, PLEK, ARHGAP31, CTLA4, UBASH3A, ATP8A1, HCG27, CHN2, KIF5A, WDFY4, LOC100287329, UBE2L3, OCA2, MCF2L, PADI4, C5, SEC24B,
ABCA13, PTBP3, COL6A4P1, CCL27, TNF, MBP, RPL13A, MAP3K4, MACIR, PSMA4, AVL9, MAML2, FAM107A, SPSB1, ELMO1, ZKSCAN4, CNTFR, RBFOX1, DUS4L, JAKMIP1, CDSN, DOK6, NKAPL, CD84, MCTP1,
COG5, ZSCAN26, PPP1R10, RNF39, TIMMDC1, PPM1H, RIT2, MICB, REEP3, OR12D3, RAB14, TNFAIP3, GNL1, JMJD1C, CEP89, MDGA2, ENOX1, SLC7A1, CLSTN2, GABBR1, NRBF2, C6orf15, DDX6, ITGA4, ZNF175,
SLC6A11, PGBD1, DAXX, IRF5, CTIF, KIRREL3, LOC401324, CPNE4, ASB15, PRKCH, PHACTR3, PDS5A, MDC1, COL2A1, PSORS1C3, RPS18, TSPAN5, ZNF302, STMN2, MOB3B, TAPBP, PAPOLA, N4BP1, PLEKHA1, SH3BP5,
MFHAS1, SCN3A, ETFA, NAV3, TCF19, RYR3, ISG20, IFI16, LOC100130458, OPCML, NRM, MYO18B, RCHY1, FGFR2, DKK3, SORBS2, MYOF, NTN1, TBC1D1, CEP128, VTCN1, PCM1, ZNF165, CNTN4, IL6R,
GRIN2A, SAXO1, FMN1, PRICKLE1, UBN2, PTPRT, IL11RA, SENP6, EFEMP1, GSAP, NRG3, CTNNA3, PON1, GCH1, DNAH10, ARHGEF3, CD28, ZKSCAN8P1, SEMA6B, TRPS1, PRKN, PLEKHA7, ASTN2, HYCC1, MAST4,
CATSPER3, SLC17A1, LOC643770, DCLRE1C, SPATA6L, SPATA31E1, AUP1, CNTNAP4, TP63, TBC1D31, LEMD2, CHST11, CNDP1, RNF115, DYNC1I1, UHRF2, HPCAL1, RNASET2, CEP43, MLN, CFL1, CACNG4, ABLIM3, COL11A1, CERS6,
SLCO1C1, PRKCB, CDK6, FTO, CAMK2D, DNAI1, ACER1, SPTLC3, ACAN, THSD7B, LAMA1, ADGRB3, NGF, TSPYL5, ENAH, MRPS31, SCN7A, BLK, ZBTB38, USP3, ENHO, OR2W1, RBFOX2, BAX, SPSB4,
PAPOLG, PEAK1, BLM, DSCAM, TUSC3, HLCS, EIF3F, MN1, ALPL, TUT7, TRHDE, PRKCE, SLC71A2, GSN, PARVA, PPP1R18, OLFM3, SPCS2, TNR, PPP2R3C, LOC100505938, LZTR1, MSRA, EMILIN2, WWC1,
ARL15, SLAIN2, HSPA14, TRIM41, TAF1B, NHERF1, CDH5, SULT2B1, CCDC91, RGMA, NRP1, CTNND2, CDNF, ERBB4, SPHKAP, EIF4E3, APCDD1, NACA2, EDAR, WIPF1, OSBPL2, HLA-F-AS1, TGFBR3, PPA2, NTMT1,
LOC285819, MMP16, ADAMTS1, ERCC4, GNAO1, LIMS1, ALDH1A2, BAZ1A, GNA14, C9orf152, ANAPC4, GRK5, RASSF8, SHKBP1, SEC14L5, GRIK4, SLC9A8, MPRIP, EMSY, FOXO1, ARB2A, LOC100506446, PADI2, YTHDC2, FAM135B,
TMEM135, DEPDC5, NPAT, ATP10D, DNAH8, CHRND, FRA10AC1, SLC22A11, LOC100507175, LLGL1, TRPC1, POU5F1, SCML4, KAZN, CREB3L2, ZNF438, PDC, MUS81, PCDH9, CALCR, AMFR, PSMB2, INF2, PALM2AKAP2, LOC643542,
RNF152, ELF5, LY6G6D, ELOVL6, MYH13, NELL1, JAZF1, NTM, MICAL3, CDC42BPB, MARCHF8, COL28A1, ANTXR2, CAPN7, FBN2, CNTN5, KANSL1L, TATDN3, NPAS2, EFNA5, GRIK2, MAP2K6, RIN3, SLC39A11, ANKRD12,
GPR137B, VIT, EPAS1, KCNJ6, LAMB4, NELL2, RAB5A, FIBP, GET1, CELF2, OARD1, LRP11, COA8, WDR7, NRP2, NACC1, TGFB2, LOC100128714, PLCB1, DLG2, SOX5, SGCD, LOC729506, LAMA3, CSN1S2AP,
WDR62, ST6GAL1, PHF2, TCF12, TBC1D8, MUC21, CHGB, IL1RAP, SCCPDH, REST, KIF26B, SHISA9, KLHL3, HLA-DMA, CLEC2D, DGKB, PID1, DLGAP1, MACF1, BDKRB2, ADARB2, MMP20, ZFP57, HM13, THYN1,
TPTEP1, DMRTB1, ETV7, RNLS, THADA, OR8A1, TCF4, ACMSD, ADRA1B, IL23R, ANO2, CLASP2, ARID1B, KIAA1217, SLCO1B7, MKRN2, RWDD4, PANK4, PEBP4, WSCD2, PPHLN1, VSTM4, ABR, ADAD1, MOG,
ZNF460, ABCB1, SWAP70, GRAMD4, PTPRC, SH3BP2, KCNS3, TTC28, NHSL1, DPP10, ZSCAN23, ELL, CDH23, KCNH5, CLEC4A, MGLL, PRKG1, SLAMF6, CETP, CYFIP1, ANXA6, PTCD3, RAF1, ATP6V1B1, ALOX5,
SEMA6D, NRG1, CSMD1, PRMT1, ATP9A, TLK1, ADGRE4P, GRM7, NOX3, NUP58, CARM1, LOC285423, PDE1B, FUT2, PLPPR5, DPY19L1P1, DDX31, FARP1, MCC, LRP1B, TMEM232, PCSK2, STPG2, CCDC170, AP3D1,
KCMF1, RPS6KB1, JDP2, COL1A2, ZNF160, RPS6KA2, CTNNA2, TSPAN9, RAP1GAP2, PMP22, ATG5, ADGRL4, FOXP1, ALDH1L1, PTPRS, RAC1, LIMCH1, MACROD2, ZNF365, LOC100288974, IGSF5, ALOX15, CARD8, FER, RCOR1,
AHI1, PXT1, XYLT1, EPHA5, TMEM51, SLX4IP, AQR, TMEM178A, GAD2, COG6, LOC100505718, TMEM132C, LTF, AMBRA1, EXPH5, ADGRV1, CELF6, PAIP2B, TSNARE1, SAMD12, SPTBN1, LRRFIP1, BOLA3-DT, KCNT2, BBOX1,
TBX21, GFRA1, GSDMB, LMNTD1, ZFAND4, NPAS3, MBL2, IL2RB, GTF3C3, TPH2, SIGLEC6, LINGO2, LRRTM4, PSAT1, LHFPL6, FNDC1, ZNF516, CPVL, LOC285889, GALNTL6, OLFM4, ABTB3, ZNF608, CACHD1, PRKCA,
PITRM1, CACNA2D3, EYA4, LARGE1, PLA2G4E, ARHGAP8, NAALADL2, SGF29, C8orf34, CAMK1D, PCID2, UPF2, ISM1, BRI3BP, WARS2, LINC00578, ERC2, LINC01121, IL20RA, OR51A7, SMCO4, SEMA5A, DAB1, AUTS2, GOSR1,
CDKAL1, TNFRSF1B, COL14A1, FABP6, NTRK2, METAP1D, EFCAB11, CDK14, PROX1-AS1, GLRA3, ARHGAP44, ASIC5, EXT1, TACC2, PDGFD, SCHIP1, PLD5, CYP4F8, TRIOBP, ROBO2, FGF1, CCDC148, CNTN6, ADGRL2, MCUB,
ELK3, ITK, PKM, CNBD1, CRMP1, HIVEP3, RAE1, MEG8, FCRLA, GPR37L1, IQCJ, IQCJ-SCHIP1, TPST2, SYT6, LOC730102, ASB13, PHLDB2, MCF2L2, ALKBH8, ANK2, GRM8, SLC24A4, NOL10, ZNRF3, SH3YL1,
GOLIM4, TMEM176A, REC114, PDSS2, LRRC69, NUP93, TEC, GCKR, PDZD2, GPR176, SLC6A1, AKNA, TVP23C, KLHL28, ROR2, TLCD3A, OBSCN, CHFR, LOC283299, MYO9A, FAM167A, ENPP6, MAMDC2, TNN, NOS1AP,
ENPP2, FMN2, LMX1A, PARP6, NFIA, CSF1R, CUL5, N4BP2, ADAM19, AGBL1, CDH13, KCNA2, GIGYF2, CLDN10, OR51B6, BPGM, SMC5, RRAGD, PLCXD2, ABHD10, SLC26A7, ARHGAP25, PDE1C
